Organism: Nakaseomyces glabratus CBS 138
Source: Gene Ontology annotations
Aspect: biological process
Evidence codes: IEA electronic annotation

Genes annotated directly: acts upstream of or within, IEA (6):
- CAGL0F00671g
- CAGL0G08558g
- CAGL0G09735g
- CAGL0M01650g
- CAGL0M02189g
- CKA2 (casein kinase 2 catalytic subunit CKA2)

Further genes annotated to more specific terms (16):
- CAGL0G04895g
- CAGL0M11396g
- KAR3 (Kar3p)
- CAGL0M07898g
- CAGL0K10318g
- CAGL0C00517g
- CAGL0J05632g
- CAGL0F05269g
- CAGL0M11968g
- ROM2 (Rho family guanine nucleotide exchange factor ROM2)
- CAGL0L12144g
- CAGL0K12892g
- CAGL0H06281g
- CAGL0F05885g
- RAS1 (Ras family GTPase RAS1)
- CAGL0M05357g

GO term: establishment or maintenance of cell polarity
Any cellular process that results in the specification, formation or maintenance of anisotropic intracellular organization or cell growth patterns.
Identifier: GO:0007163
Parent terms: is a cellular process
Child terms with annotated genes: establishment of cell polarity (3); establishment or maintenance of cytoskeleton polarity (6); establishment or maintenance of bipolar cell polarity (4); establishment or maintenance of cell polarity regulating cell shape (7)
